Organism: Sus scrofa
Source: Gene Ontology annotations
Aspect: molecular function
Evidence codes: IBA biological aspect of ancestor; IEA electronic annotation

Genes annotated directly (1):
- ISYNA1: enables, IEA; IBA

GO term: inositol-3-phosphate synthase activity
Catalysis of the reaction: D-glucose 6-phosphate = 1D-myo-inositol 3-phosphate. This reaction requires NAD, which dehydrogenates the CHOH group to CO at C-5 of the glucose 6-phosphate, making C-6 into an active methylene, able to condense with the aldehyde at C-1. Finally, the enzyme-bound NADH reconverts C-5 into the CHOH form.
Identifier: GO:0004512
Parent terms: is a intramolecular lyase activity
